ANG
Homo sapiens, miEAA, miRTarBase mature

microRNAs (44):
- hsa-miR-4745-5p
- hsa-miR-574-5p
- hsa-miR-143-5p
- hsa-miR-1238-5p
- hsa-miR-454-5p
- hsa-miR-4695-3p
- hsa-miR-6867-5p
- hsa-miR-5693
- hsa-miR-3652
- hsa-miR-4481
- hsa-miR-3135b
- hsa-miR-6812-3p
- hsa-miR-93-5p
- hsa-miR-122-5p
- hsa-miR-5580-3p
- hsa-miR-511-3p
- hsa-miR-335-5p
- hsa-miR-6514-5p
- hsa-miR-4658
- hsa-miR-1289
- hsa-miR-192-5p
- hsa-miR-874-3p
- hsa-miR-3927-5p
- hsa-miR-1245b-5p
- hsa-miR-18b-3p
- hsa-miR-3198
- hsa-miR-215-5p
- hsa-miR-504-3p
- hsa-miR-6790-5p
- hsa-miR-409-3p
- hsa-miR-6839-5p
- hsa-miR-3157-3p
- hsa-miR-3142
- hsa-miR-4534
- hsa-miR-223-5p
- hsa-miR-8082
- hsa-miR-4309
- hsa-miR-4294
- hsa-miR-378j
- hsa-miR-4758-5p
- hsa-miR-5698
- hsa-miR-6499-3p
- hsa-miR-4430
- hsa-miR-3922-5p
